Organism: Mus musculus (genes given as human orthologs)
Source: Harmonizome dataset MPO Gene-Phenotype Associations
Set type: phenotype
Association: gene-phenotype associations from phenotyping studies of knockout mice
Measurement: association by various assays depending on phenotype

Genes (17):
CTSK, DMP1, EDNRA, IFNG, IL10, IL12B, IL4, INHBA, LEF1, MSX1, NFIC, PAX9, POSTN, SH3BP2, SLC39A13, SMPD3, TNF

Gene set: abnormal alveolar process morphology
any structural anomaly of the thickened ridge of bone in the mandible and maxilla that holds the tooth sockets (Mammalian Phenotype Ontology, MP_0004189)
Link: http://www.informatics.jax.org/searches/Phat.cgi?id=MP:0004189
